normal protein localization to nuclear body
Schizosaccharomyces pombe, PomBase single-locus phenotype annotations

A cell phenotype observed in the vegetative growth phase of the life cycle in which the localization of a protein to a nuclear body is normal (i.e. indistinguishable from wild type).

Identifier: FYPO:0006125
Synonyms: normal protein localisation to nuclear body; normal protein localization to nuclear body during vegetative growth
Parent terms: is a normal protein localization during vegetative growth

Genes whose perturbation gives this phenotype (1):
- rmt1 (protein arginine N-methyltransferase Rmt1): rmt1delta (deletion, microscopy) PMID:17213188
